Gene list: Abnormal Midbrain-Hindbrain Boundary Development MP:0004096
Species: Mus musculus
Database: Enrichr library MGI Mammalian Phenotype Level 4 2024
Set type: genes associated with a phenotype
Resource: http://www.informatics.jax.org/

Genes (9):
Mid1, Hsd17b7, Ssbp3, Lmx1b, Hira, Otx2, Gbx2, Hesx1, Wnt1
